Biogenic Amine Biosynthetic Process (GO:0042401)
Homo sapiens, Enrichr library GO Biological Process 2026

Set type: genes annotated to a Gene Ontology biological process
Resource: http://www.geneontology.org/

Genes (10):
HDC, PAH, SAT1, SMOX, PNMT, PRG3, OAZ1, SAT2, AANAT, ASMT
